# autosomal dominant autoinflammation, panniculitis, and dermatosis syndrome

Organism: Mus musculus
Source: Alliance of Genome Resources disease annotations
Evidence codes: IEA electronic annotation

An autoinflammation, panniculitis, and dermatosis syndrome characterized by the onset of autoinflammatory features in infancy, including fever, aseptic skin lesions, panniculitis, and poor wound healing that has material basis in heterozygous dominant-negative mutation in the OTULIN gene on chromosome 5p15.

Associated genes (1):
- Otulin (OTU deubiquitinase with linear linkage specificity): implicated via orthology, IEA based on OTULIN (Hsa)

Identifier: DOID:0061169
Parent terms: is a autosomal dominant disease; is a autoinflammation, panniculitis, and dermatosis syndrome
